Organism: Homo sapiens
Source: Alliance of Genome Resources disease annotations
Evidence codes: IAGP association of genotype and phenotype; IEA electronic annotation

Associated genes (17):
- IRF6 (interferon regulatory factor 6): implicated via orthology, IEA based on Irf6 (Mmu) | implicated, IAGP PMID:12219090
- MTHFR (methylenetetrahydrofolate reductase): implicated, IAGP PMID:27387868
- MSX1 (msh homeobox 1): implicated, IAGP PMID:12807959
- MTHFD1 (methylenetetrahydrofolate dehydrogenase, cyclohydrolase and formyltetrahydrofolate synthetase 1): implicated, IAGP PMID:25129243
- TOX3 (TOX high mobility group box family member 3): implicated, IAGP PMID:30924295
- SLC19A1 (solute carrier family 19 member 1): implicated, IAGP PMID:18797703
- FGFR1 (fibroblast growth factor receptor 1): implicated, IAGP PMID:24613087
- FGF1 (fibroblast growth factor 1): implicated, IAGP PMID:24613087
- CDH1 (cadherin 1): implicated, IAGP PMID:15831593
- GDF6 (growth differentiation factor 6): implicated, IAGP PMID:18716610
- BMP4 (bone morphogenetic protein 4): implicated, IAGP PMID:18771417; IAGP PMID:23227324
- KIF7 (kinesin family member 7): implicated, IAGP PMID:26602496
- COL21A1 (collagen type XXI alpha 1 chain): implicated, IAGP PMID:30924295
- NECTIN1 (nectin cell adhesion molecule 1): implicated, IAGP PMID:10932188
- POMT1 (protein O-mannosyltransferase 1): implicated, IAGP PMID:18640039
- SDC2 (syndecan 2): implicated, IAGP PMID:18716610
- NOG (noggin): implicated, IAGP PMID:25704602; IAGP PMID:25339627

Shown not to apply (1):
- MTHFD1 : not implicated, IAGP PMID:18261183

Further genes annotated to more specific terms (10):
- CTNND1 (catenin delta 1)
- TP63 (tumor protein p63)
- GRHL3 (grainyhead like transcription factor 3)
- B3GLCT (beta 3-glucosyltransferase)
- YAP1 (Yes1 associated transcriptional regulator)
- RIPK4 (receptor interacting serine/threonine kinase 4)
- FLNB (filamin B)
- CHUK (component of inhibitor of nuclear factor kappa B kinase complex)
- ARHGAP29 (Rho GTPase activating protein 29)
- MEIS2 (Meis homeobox 2)

Disease: cleft lip
An orofacial cleft that is characterized by a congenital defect in the upper lip where the maxillary prominence fails to merge with the merged medial nasal prominences.
Identifier: DOID:9296
Synonyms: cheiloschisis; Cleft Lips; Cleft lip with or without cleft palate; complete unilateral cleft lip; Harelip; hare lip
Parent terms: is a orofacial cleft; is a Mouth Abnormalities; is a lip disease
Child terms with annotated genes: popliteal pterygium syndrome (3); Van der Woude syndrome (2); Rapp-Hodgkin syndrome (1); EEC syndrome (2); Peters plus syndrome (1); orofacial cleft 11 (1); ankyloblepharon-ectodermal defects-cleft lip/palate syndrome (1); uveal coloboma-cleft lip and palate-intellectual disability (1); cleft palate, cardiac defects, and intellectual disability (1); Larsen syndrome (1); BILATERAL CLEFT LIP (2)
